Curated Gene Ontology annotations of one organism
Evidence codes: ISS sequence or structural similarity

ATP hydrolysis activity (molecular function, GO:0016887)
- Q39758 (Actin): enables, ISS

Organism: Fucus vesiculosus
